Transcription factor: ZNF559 (zinc finger protein 559)
Organism: Homo sapiens
Source: ChEA3 tissue library, circulatory
Content: genes co-expressed with the factor in samples of this tissue

Co-expressed genes (300):
MFSD8, ZNF429, CCDC171, SUCLG2P4, SSBP2, BEST3, SLC22A25, LECT2, ZNF559-ZNF177, ZNF564, ZNF573, SHPRH, ZNF529, TBC1D32, POLR1HASP, HIBCH, PEX1, DYNAP, PPP5D1P, ZNF235, RNPC3, DRC8, TDRD3, INPP4B, ADH4,
B3GAT1, SOX5, ZNF670-ZNF695, ZNF280D, ZNF44, ZNF808, CAPS2, MTERF1, DPY19L2P2, SUGT1, FAM47E, TTC34, AC008072.1, CECR7, POTEC, BMS1P2, CCDC90B, ZNF471, SULT1C5P, ZNF577, SCG3, STK33, PDXDC2P, EFCAB6, RABGAP1L,
LRRTM4, CCDC169, RP11-64D22.1, MPPED2, KIAA0825, EFCAB13, PTGR2, ZNF480, RP11-504P24.3, ZNF83, ZNF91, AC024560.3, NXNL2, ARHGEF9, DLG2, UBN2, FYB2, DET1, EPPIN, TENT2, GALR1, ACSM2A, ZNF638, FGF13, CHMP1B2P,
CLN5, PPP1R12B, KANSL1L, ZNF667, NPAP1, TRAPPC3L, USF3, ZSCAN30, LYRM7, ZNF812P, ATP10B, MTRFR, ZNF154, PRDM5, IGFL4, NOPCHAP1, TCEANC2, CCDC122, ZNF780B, PPM1A, SMIM8, ANKLE1, SPEF2, PCCA, KLF8,
ORC4, USP45, ZNF546, TAC4, ZNF37A, GLIPR1L2, POU5F2, TMC2, SPATA6L, XRCC2, RP11-455G16.1, ZNF680, DPY19L2P1, BCO2, NUDT13, VN1R1, ZNF445, ZPR1P1, KCNV1, CCDC125, BMS1P1, CCDC30, CLHC1, MBD5, PARGP1,
AP3B2, CFAP69, RPAP2, GAB1, DMTF1, ERVW-1, VNN3P, ALG11, ZDHHC15, FBXO3, INSYN2A, RP11-646I6.3, UNC80, UTS2B, ODF2L, AP002962.1, ZMYM6, CORIN, INTU, TEX9, OLA1P3, CYP46A1, TMEM116, SLC13A4, SETMAR,
ALG10B, SHC4, CTD-2554C21.2, ZBTB37, HTN1, FNTA, PGM5, CPN2, NUDT16L2P, ARID2, SPATA6, BAZ2B, SERPINA10, SOX6, ANKRD20A3P, AKR1B15, ZNF141, TAS2R13, RDH16, AMT, PPIP5K2, CALB1, AC074367.1, GRIA1, ASCC1,
MIPOL1, FIGN, HTRA4, NFX1, TIGD1, FRK, ZNF441, NDUFS1, ZNF615, ZNF562, TPRXL, TMEM229B, N4BP2L2, GADL1, ACADSB, GGNBP1, KLF12, DPY19L2, ZNF814, C4BPB, TPH2, EFHC1, RP11-1023L17.1, ZNF737, ABO,
CFL1P1, CCDC144A, ABCC9, ZNF347, MTCYBP32, FAM241A, OPHN1, TTN, NBEAL1, RGSL1, SCAPER, ZNF791, HUNK, MYOM3, INO80D, CCDC160, ZFP14, TMEM45A, PIAS1, ZNF782, GPALPP1, CCDC83, ZNF37BP, FAM228B, RPL7L1P10,
PGBD2, ASB4, ANKRD20A19P, PRR4, NEDD4, KPNA5, RP11-749H20.3, CPLANE1, PLEKHA5, DELEC1, SLC25A27, WDPCP, LCLAT1, MAGI2, PPP2R2B, AL023806.1, CCDC144BP, SLC18A1, MAOB, DDHD1, PATE4, KIAA1328, CASP14, BLOC1S6, RP11-22B10.3,
PTCD3, POC1B, MARCHF7, MUC20, PCDHA4, SCART1, LINC02898, SYNPO2L, DPY19L1P1, ABHD12B, FTO, NHLRC2, CBR4, ZBTB44, RP11-453N18.1, ACOT11, EPS15P1, FAM151B, SPTLC3, DMD, RCAN2, ACSBG1, HIPK3, AGGF1P8, CCDC66,
CYP4F11, TBCK, CDKL5, CREB1, RPS4XP5, GPR52, CYB5R4, PPM1L, CCDC148, MTCO2P11, UNC13C, INSL4, ST8SIA5, ZNF233, TLCD4, CCDC180, TMEM182, APOL4, AC069063.2, GOLGA2P5, CYB5R5, PDE4DIP, SNX13, RP11-33B1.1, TAS2R18P
